# Fabry disease

Organism: Drosophila melanogaster
Source: Alliance of Genome Resources disease annotations
Evidence codes: IEA electronic annotation

A sphingolipidosis that is characterized by the buildup of globotriaosylceramide in the body's cells and has material basis in X-linked inherited mutations in the GLA gene, encoding alpha-galactosidase A, on chromosome Xq22.

Associated genes (24):
- Spn28Da (Serpin 28Da): implicated via orthology, IEA based on AGT (Hsa)
- Spn31A (Serpin 31A): implicated via orthology, IEA based on AGT (Hsa)
- Spn28F (Serpin 28F): implicated via orthology, IEA based on AGT (Hsa)
- Spn88Ea (Serpin 88Ea): implicated via orthology, IEA based on AGT (Hsa)
- Spn27A (Serpin 27A): implicated via orthology, IEA based on AGT (Hsa)
- Spn43Aa (Serpin 43Aa): implicated via orthology, IEA based on AGT (Hsa)
- Spn28B (Serpin 28B): implicated via orthology, IEA based on AGT (Hsa)
- Ance-4 (Ance-4): implicated via orthology, IEA based on ACE (Hsa)
- Ance-3 (Ance-3): implicated via orthology, IEA based on ACE (Hsa)
- Hr96 (Hormone receptor-like in 96): implicated via orthology, IEA based on VDR (Hsa)
- Spn42Dd (Serpin 42Dd): implicated via orthology, IEA based on AGT (Hsa)
- Ance-2 (Ance-2): implicated via orthology, IEA based on ACE (Hsa)
- nec (necrotic): implicated via orthology, IEA based on AGT (Hsa)
- Ance (Angiotensin converting enzyme): implicated via orthology, IEA based on ACE (Hsa)
- CG7997 (uncharacterized protein): implicated via orthology, IEA based on GLA (Hsa), Gla (Mmu), Gla (Rno), gana-1 (Cel)
- Spn88Eb (Serpin 88Eb): implicated via orthology, IEA based on AGT (Hsa)
- Spn38F (Serpin 38F): implicated via orthology, IEA based on AGT (Hsa)
- Spn55B (Serpin 55B): implicated via orthology, IEA based on AGT (Hsa)
- Ance-5 (Ance-5): implicated via orthology, IEA based on ACE (Hsa)
- Spn28Db (Serpin 28Db): implicated via orthology, IEA based on AGT (Hsa)
- CG5731 (uncharacterized protein): implicated via orthology, IEA based on Gla (Rno), gana-1 (Cel)
- Spn47C (Serpin 47C): implicated via orthology, IEA based on AGT (Hsa)
- Acer (Angiotensin-converting enzyme-related): implicated via orthology, IEA based on ACE (Hsa)
- Spn53F (Serpin 53F): implicated via orthology, IEA based on AGT (Hsa)

Identifier: DOID:14499
Synonyms: alpha galactosidase A deficiency; alpha galactosidase A deficiency disease; alpha galactosidase deficiency; Anderson-Fabry disease; angiokeratoma corporis diffusum; angiokeratoma diffuse
Parent terms: is a X-linked monogenic disease; is a brain small vessel disease; is a sphingolipidosis
